GO term: positive regulation of DNA damage checkpoint
Species: Macaca mulatta
Database: Gene Ontology annotations
Description: Any process that activates or increases the frequency, rate or extent of a DNA damage checkpoint.
Identifier: GO:2000003
Parent terms: is a positive regulation of cell cycle checkpoint; is a regulation of DNA damage checkpoint
Regulates: positively regulates DNA damage checkpoint signaling
Child terms with annotated genes: positive regulation of mitotic DNA damage checkpoint (1)
Aspect: biological process
Evidence codes: IEA electronic annotation

Genes annotated directly (2):
- CCAR2 (cell cycle and apoptosis regulator 2): involved in, IEA
- TTI1 (TELO2 interacting protein 1): involved in, IEA

Further genes annotated to more specific terms (1):
- MAP3K20 (mitogen-activated protein kinase kinase kinase 20)
